regulation of protein localization to cell surface
Mus musculus, Gene Ontology annotations

Any process that modulates the frequency, rate or extent of protein localization to the cell surface.

Identifier: GO:2000008
Synonyms: regulation of protein localisation at cell surface; regulation of protein localization at cell surface
Parent terms: is a regulation of protein localization
Regulates: regulates protein localization to cell surface
Child terms with annotated genes: negative regulation of protein localization to cell surface (12); positive regulation of protein localization to cell surface (26)
Aspect: biological process
Evidence codes: IEA electronic annotation; IMP mutant phenotype; ISO sequence orthology; ISS sequence or structural similarity

Genes annotated directly (11):
- Tor1a (torsin family 1, member A (torsin A)): acts upstream of positive effect, ISS
- Abca7 (ATP-binding cassette, sub-family A member 7): involved in, IEA
- Rab11b (RAB11B, member RAS oncogene family): involved in, ISS; IEA; ISO
- Kcnab2 (potassium voltage-gated channel, shaker-related subfamily, beta member 2): involved in, ISS; ISO
- Cdh1 (cadherin 1): acts upstream of or within, IMP PMID:15775979
- Egf (epidermal growth factor): involved in, IEA; ISO
- Abca2 (ATP-binding cassette, sub-family A member 2): involved in, IMP (has input Ncstn) PMID:22086926; IEA
- Ctnnb1 (catenin beta 1): involved in, ISS; IEA; ISO
- Rab11fip5 (RAB11 family interacting protein 5 (class I)): involved in, ISO
- Gbf1 (golgi-specific brefeldin A-resistance factor 1): involved in, ISO
- Hfe (homeostatic iron regulator): involved in, IEA; ISO

Further genes annotated to more specific terms (35):
- Abca12 (ATP-binding cassette, sub-family A member 12)
- Actn2 (actinin alpha 2)
- Agap2 (ArfGAP with GTPase domain, ankyrin repeat and PH domain 2)
- Akt1 (Akt serine/threonine kinase 1)
- Arf6 (ARF GTPase 6)
- Astn2 (astrotactin 2)
- Cachd1 (cache domain containing 1)
- Cd247 (CD247 antigen)
- Commd1 (COMM domain containing 1)
- Ephb2 (Eph receptor B2)
- Erbb4 (erb-b2 receptor tyrosine kinase 4)
- Fcer1g (Fc receptor, IgE, high affinity I, gamma polypeptide)
- Gopc (golgi associated PDZ and coiled-coil motif containing)
- Gpd1l (glycerol-3-phosphate dehydrogenase 1-like)
- Gpm6b (glycoprotein m6b)
- Hsp90ab1 (heat shock protein 90 alpha (cytosolic), class B member 1)
- Leprot (leptin receptor overlapping transcript)
- Lrig2 (leucine-rich repeats and immunoglobulin-like domains 2)
- Map1a (microtubule-associated protein 1 A)
- Nedd4l (neural precursor cell expressed, developmentally down-regulated gene 4-like)
- Picalm (phosphatidylinositol binding clathrin assembly protein)
- Plk2 (polo like kinase 2)
- Rangrf (RAN guanine nucleotide release factor)
- Ric3 (RIC3 acetylcholine receptor chaperone)
- Snx33 (sorting nexin 33)
- Stx3 (syntaxin 3)
- Stx4a (syntaxin 4A (placental))
- Synj2bp (synaptojanin 2 binding protein)
- Tax1bp3 (Tax1 (human T cell leukemia virus type I) binding protein 3)
- Tm2d3 (TM2 domain containing 3)
- Tm9sf4 (transmembrane 9 superfamily member 4)
- Tmem35a (transmembrane protein 35A)
- Tnf (tumor necrosis factor)
- Tyrobp (TYRO protein tyrosine kinase binding protein)
- Washc1 (WASH complex subunit 1)
